Organism: Xenopus laevis
Source: Alliance of Genome Resources disease annotations
Evidence codes: IEA electronic annotation

Associated genes (3):
- fut2.L (fucosyltransferase 2 (H blood group) L homeolog): implicated via orthology, IEA based on FUT2 (Hsa)
- fut2.S (fucosyltransferase 2 (H blood group) S homeolog): implicated via orthology, IEA based on FUT2 (Hsa)
- tlr3.L (toll like receptor 3 L homeolog): marker via orthology, IEA based on TLR3 (Hsa)

Disease: critical COVID-19
A COVID-19 that is characterized by the criteria for acute respiratory distress syndrome (ARDS), sepsis, septic shock, or other conditions that would normally require the provision of life sustaining therapies such as mechanical ventilation (invasive or non-invasive) or vasopressor therapy.
Identifier: DOID:0081012
Synonyms: critical COVID19; critical SARS-CoV-2 infection
Parent terms: is a COVID-19
